Organism: Homo sapiens
Source: miEAA, GO Annotations indirect mature

microRNAs (2):
- hsa-miR-16-5p
- hsa-miR-26b-5p

microRNA set: penetration of zona pellucida (GO:0007341)
